Organism: Homo sapiens
Source: Enrichr library lncHUB lncRNA Co-Expression
Set type: genes whose expression correlates most with the named gene across public RNA-seq samples
Resource: https://amp.pharm.mssm.edu/lnchub/

Genes (100):
- ABCB5 (ATP binding cassette subfamily B member 5)
- ACCSL (1-aminocyclopropane-1-carboxylate synthase homolog (inactive) like)
- ALX1 (ALX homeobox 1)
- ANXA5 (annexin A5)
- AP1S2 (adaptor related protein complex 1 subunit sigma 2)
- ARHGAP15 (Rho GTPase activating protein 15)
- ASB11 (ankyrin repeat and SOCS box containing 11)
- BCAS3 (BCAS3 microtubule associated cell migration factor)
- C10orf90 (chromosome 10 open reading frame 90)
- CA14 (carbonic anhydrase 14)
- CABLES1 (Cdk5 and Abl enzyme substrate 1)
- CAPN3 (calpain 3)
- CCDC140 (CCDC140 long non-coding RNA)
- CLCN7 (Cl-/H+ antiporter 7)
- EDNRB (endothelin receptor type B)
- ENTHD1 (ENTH domain containing 1)
- EXTL1 (exostosin like glycosyltransferase 1)
- FAM167B (family with sequence similarity 167 member B)
- FARP2 (FERM, ARH/RhoGEF and pleckstrin domain protein 2)
- FMN1 (formin 1)
- FZD9 (frizzled class receptor 9)
- GAPDHS (glyceraldehyde-3-phosphate dehydrogenase, spermatogenic)
- GJA3 (gap junction protein alpha 3)
- GPR143 (G protein-coupled receptor 143)
- GYG2 (glycogenin 2)
- IGSF11 (immunoglobulin superfamily member 11)
- IRF4 (interferon regulatory factor 4)
- KRTAP1-3 (keratin associated protein 1-3)
- KRTAP1-5 (keratin associated protein 1-5)
- KRTAP10-1 (keratin associated protein 10-1)
- KRTAP10-3 (keratin associated protein 10-3)
- KRTAP10-7 (keratin associated protein 10-7)
- KRTAP19-1 (keratin associated protein 19-1)
- KRTAP2-1 (keratin associated protein 2-1)
- KRTAP4-11 (keratin associated protein 4-11)
- KRTAP4-12 (keratin associated protein 4-12)
- KRTAP4-2 (keratin associated protein 4-2)
- KRTAP4-3 (keratin associated protein 4-3)
- KRTAP4-4 (keratin associated protein 4-4)
- KRTAP4-5 (keratin associated protein 4-5)
- KRTAP4-6 (keratin associated protein 4-6)
- KRTAP4-7 (keratin associated protein 4-7)
- KRTAP4-8 (keratin associated protein 4-8)
- KRTAP4-9 (keratin associated protein 4-9)
- KRTAP5-11 (keratin associated protein 5-11)
- KRTAP9-2 (keratin associated protein 9-2)
- KRTAP9-3 (keratin associated protein 9-3)
- KRTAP9-4 (keratin associated protein 9-4)
- KRTAP9-7 (keratin associated protein 9-7)
- KRTAP9-8 (keratin associated protein 9-8)
- KRTAP9-9 (keratin associated protein 9-9)
- LRRN4CL (LRRN4 C-terminal like)
- LZTS1 (leucine zipper tumor suppressor 1)
- MAP3K11 (mitogen-activated protein kinase kinase kinase 11)
- MITF (melanocyte inducing transcription factor)
- MLANA (melan-A)
- MMP17 (matrix metallopeptidase 17)
- MOK (MOK protein kinase)
- MYEF2 (myelin expression factor 2)
- MYO10 (myosin X)
- NANOS1 (nanos C2HC-type zinc finger 1)
- NSG1 (neuronal vesicle trafficking associated 1)
- OR2V1 (olfactory receptor family 2 subfamily V member 1)
- OR5I1 (olfactory receptor family 5 subfamily I member 1)
- OR8I2 (olfactory receptor family 8 subfamily I member 2)
- P2RX7 (purinergic receptor P2X 7)
- PARVB (parvin beta)
- PAX3 (paired box 3)
- PHACTR1 (phosphatase and actin regulator 1)
- PIGY (phosphatidylinositol glycan anchor biosynthesis class Y)
- PIR (pirin)
- PKNOX2 (PBX/knotted 1 homeobox 2)
- PPT2 (palmitoyl-protein thioesterase 2)
- PRAME (PRAME nuclear receptor transcriptional regulator)
- PYURF (PIGY upstream open reading frame)
- RAB38 (RAB38, member RAS oncogene family)
- RENBP (renin binding protein)
- RGS20 (regulator of G protein signaling 20)
- SCFD2 (sec1 family domain containing 2)
- SCRT2 (scratch family transcriptional repressor 2)
- SDCBP (syndecan binding protein)
- SGCD (sarcoglycan delta)
- SLC24A5 (solute carrier family 24 member 5)
- SNCA (synuclein alpha)
- SNX8 (sorting nexin 8)
- SOX10 (SRY-box transcription factor 10)
- ST3GAL4 (ST3 beta-galactoside alpha-2,3-sialyltransferase 4)
- ST3GAL6 (ST3 beta-galactoside alpha-2,3-sialyltransferase 6)
- STK32A (serine/threonine kinase 32A)
- SYDE1 (synapse defective Rho GTPase activating protein 1)
- TBC1D16 (TBC1 domain family member 16)
- TBC1D7 (TBC1 domain family member 7)
- TFAP2A (transcription factor AP-2 alpha)
- TRIM51 (tripartite motif-containing 51)
- TSPAN10 (tetraspanin 10)
- TYRP1 (tyrosinase related protein 1)
- VAT1 (vesicle amine transport 1)
- WDR81 (WD repeat domain 81)
- ZNF106 (zinc finger protein 106)
- ZNF280A (zinc finger protein 280A)

Gene set: LINC02497
